GO term: dolichyl pyrophosphate Glc1Man9GlcNAc2 alpha-1,3-glucosyltransferase activity
Species: Gallus gallus
Database: Gene Ontology annotations
Description: Catalysis of the addition of the second glucose residue to the lipid-linked oligosaccharide precursor for N-linked glycosylation; the transfer of glucose from dolichyl phosphate glucose (Dol-P-Glc) on to the lipid-linked oligosaccharide Glc(1)Man(9)GlcNAc(2)-PP-Dol.
Identifier: GO:0042283
Synonyms: dolichyl-P-Glc:Glc1Man9GlcNAc2-PP-dolichyl glucosyltransferase activity
Parent terms: is a dolichyl-phosphate-glucose-glycolipid alpha-glucosyltransferase activity
Aspect: molecular function
Evidence codes: IBA biological aspect of ancestor; IEA electronic annotation

Genes annotated directly (1):
- ALG8 (ALG8, alpha-1,3-glucosyltransferase): enables, IBA; IEA
